# SVIP

Organism: Homo sapiens
Source: miEAA, NPInter mature

microRNAs (79):
- hsa-miR-1265
- hsa-miR-1303
- hsa-miR-125a-3p
- hsa-miR-3074-3p
- hsa-miR-551b-3p
- hsa-miR-3160-3p
- hsa-miR-155-3p
- hsa-miR-520d-3p
- hsa-miR-600
- hsa-miR-519d-3p
- hsa-miR-340-3p
- hsa-miR-202-3p
- hsa-miR-3529-5p
- hsa-miR-607
- hsa-miR-524-3p
- hsa-miR-506-3p
- hsa-miR-338-3p
- hsa-miR-129-1-3p
- hsa-miR-4269
- hsa-miR-143-3p
- hsa-miR-3681-3p
- hsa-miR-181d-5p
- hsa-miR-33a-3p
- hsa-miR-103b
- hsa-miR-1244
- hsa-miR-549a-3p
- hsa-miR-3145-3p
- hsa-miR-3129-5p
- hsa-miR-1825
- hsa-miR-128-3p
- hsa-miR-129-2-3p
- hsa-miR-4770
- hsa-miR-20b-3p
- hsa-miR-526b-3p
- hsa-miR-18a-3p
- hsa-miR-216a-3p
- hsa-miR-379-3p
- hsa-miR-541-3p
- hsa-miR-670-3p
- hsa-miR-129-5p
- hsa-miR-187-3p
- hsa-miR-4262
- hsa-miR-124-3p
- hsa-miR-141-3p
- hsa-miR-562
- hsa-miR-6088
- hsa-miR-383-5p
- hsa-miR-412-3p
- hsa-miR-1298-5p
- hsa-miR-297
- hsa-miR-410-3p
- hsa-miR-1305
- hsa-miR-142-3p
- hsa-miR-4319
- hsa-miR-106a-3p
- hsa-miR-181c-3p
- hsa-miR-590-3p
- hsa-miR-106b-3p
- hsa-miR-181a-3p
- hsa-miR-4275
- hsa-miR-629-3p
- hsa-miR-371a-3p
- hsa-miR-499a-3p
- hsa-miR-126-3p
- hsa-miR-582-3p
- hsa-miR-199a-3p
- hsa-miR-93-3p
- hsa-miR-34c-3p
- hsa-miR-1283
- hsa-miR-22-3p
- hsa-miR-4287
- hsa-miR-877-3p
- hsa-miR-125b-1-3p
- hsa-miR-4307
- hsa-miR-498-5p
- hsa-miR-512-3p
- hsa-miR-199b-3p
- hsa-miR-1233-3p
- hsa-miR-181b-5p
